# phosphatidylinositol 3-kinase inhibitor activity

Organism: Gallus gallus
Source: Gene Ontology annotations
Aspect: molecular function
Evidence codes: IEA electronic annotation; ISS sequence or structural similarity

Binds to and decreases the activity of a phosphatidylinositol 3-kinase (PI3K).

Genes annotated directly (1):
- WDR91 (WD repeat domain 91): enables, IEA; ISS

Genes annotated directly: enables, IEA (4):
PIK3IP1, RUBCN, WDR81, ATG14

Identifier: GO:0141039
Parent terms: is a phosphatidylinositol 3-kinase regulator activity
